GO term: ceramide 1-phosphate transfer activity
Species: Arabidopsis thaliana
Database: Gene Ontology annotations
Description: Removes a ceramide 1-phosphate from a membrane or a monolayer lipid particle, transports it through the aqueous phase while protected in a hydrophobic pocket, and brings it to an acceptor membrane or lipid particle.
Identifier: GO:1902388
Synonyms: ceramide 1-phosphate carrier activity
Parent terms: is a phospholipid transfer activity; is a ceramide transfer activity
Aspect: molecular function
Evidence codes: IBA biological aspect of ancestor; IDA direct assay

Genes annotated directly (1):
- AT4G39670 (Glycolipid transfer protein (GLTP) family protein): enables, IDA PMID:33781749; IBA

Genes annotated directly: enables, IBA (4):
ACD11 GLTP1 GLTP2 GLTP3
